Organism: Bos taurus
Source: Gene Ontology annotations
Aspect: biological process
Evidence codes: IBA biological aspect of ancestor; IEA electronic annotation

Genes annotated directly (3):
- ATP13A4 (ATPase 13A4): involved in, IBA; IEA
- ATP13A5 (ATPase 13A5): involved in, IBA
- SLC45A4 (solute carrier family 45 member 4): involved in, IEA

Further genes annotated to more specific terms (2):
- SLC22A1 (solute carrier family 22 member 1)
- SLC22A16 (solute carrier family 22 member 16)

GO term: polyamine transmembrane transport
The process in which a polyamine macromolecule is transported across a membrane.
Identifier: GO:1902047
Parent terms: is a polyamine transport; is a transmembrane transport
Child terms with annotated genes: spermidine transmembrane transport (2)
